Organism: Mus musculus
Source: miEAA, miRTarBase mature

microRNAs (2):
- mmu-miR-3470a
- mmu-miR-692

microRNA set: Retreg1
